Gene list: Advanced Sleep Phase Syndrome
Species: Homo sapiens
Database: Harmonizome dataset DisGeNET Gene-Disease Associations
Description: A sleep disorder that involves an altered circadian rhythm resulting in falling asleep in early evening and awaking very early in the morning. (Human Disease Ontology, DOID_0050628)
Link: https://www.disgenet.org/browser/0/1/0/C0751758
Set type: disease
Association: gene-disease associations curated from genetic association studies
Measurement: genetic association by data aggregation from genome-wide association and other genetic association studies

Genes (10):
AANAT, ARHGDIA, BHLHE40, CLOCK, CRY1, CSNK1D, NFIL3, PER2, PER3, RORC
